Organism: Mus musculus
Source: DIANA-TarBase v9

Targets supported by HITS-CLIP (3):
- Bcor (BCL6 interacting corepressor)
- Ip6k1 (inositol hexaphosphate kinase 1)
- Yy1 (YY1 transcription factor)

microRNA: mmu-miR-6366
